Organism: Homo sapiens
Source: miEAA, miRPathDB GO Cellular component mature

microRNAs (5):
- hsa-miR-193b-3p
- hsa-miR-92a-1-5p
- hsa-miR-107
- hsa-miR-6847-3p
- hsa-miR-215-5p

microRNA set: condensed nuclear chromosome
